ETV4 (ETS variant transcription factor 4)
Homo sapiens, ChEA3 tissue library, heart

Content: genes co-expressed with the factor in samples of this tissue

Co-expressed genes (300):
FGF4, EPHA1, TMEM132D, LARGE2, SEPHS1, PALM3, CKMT1A, KRTCAP3, CYP2S1, CARMIL2, CPNE9, EPHX3, EEF1A1P17, DPPA2, CKMT1B, DPEP3, CBLC, GRB7, ECEL1, C19orf84, CALB1, RHOV, TERT, FCHO1, AP1M2,
POU5F1, RP11-44N17.1, NANOGP8, RPSAP11, CHGA, CLN8, MATK, FBXL16, CAPG, C1orf94, RP11-240B13.2, KCNQ2, RP11-759L5.2, FGF19, LHFPL4, SUSD3, RP11-104D3.2, GABRQ, GNG4, GUCA1A, GAPDHP63, RPSAP28, FOXH1, RPL10L, FAM131B,
VRTN, ZFP42, UNC5A, GAPDHP44, HTR2C, ADGRG5, RTBDN, RP11-214N15.5, AC104131.1, CLDN7, CRYGEP, CLDN3, KDF1, CRIPTO, CARMIL3, CLDN6, GAPDHP29, LSR, CRIPTO3, KIF5A, CRYBG2, RP11-543B16.2, MAD2L2, RP11-166J22.1, TMEM125,
DBNDD1, GLDC, PRSS8, GAPDHP65, HTR3A, RPS23P7, CRB3, RPL4P3, KLK8, CD164L2, ELMO3, CRYGD, SMIM24, FBXO2, KLK13, FAM220CP, PHC1, KREMEN2, SNCB, ZDHHC22, UTF1, PDZD4, CDX4, RTN4R, CD19,
MEIOB, SYT6, PDE6G, RP11-307I14.2, RP11-389O22.4, FAM120A2P, LEFTY1, P2RX2, EEF1A1P15, NANOGP2, GABRA5, CRABP1, RP11-388B24.4, UBE2SP2, VSTM2B, PMAIP1, FA2H, PKMYT1, GPR143, RTP1, PYDC1, HMGA1P1, SLC4A11, C1QL2, RP11-296A18.5,
GAL, UBBP1, NLRP2, RP11-343B5.1, BRSK2, NMU, RP11-440K22.1, RP11-147K6.2, ZNF296, TUBB8P7, RP11-126D17.1, NKX1-2, ZSCAN10, NPAS1, ANKRD24, EEF1A1P38, RP11-229A12.2, CDC20, PRKCG, SPINT1, ACTBP2, FOXA3, NLRP7, CTC-458A3.1, CYP26A1,
ZNF581, ZNF165, TCERG1L, MAGEB17, MAGEA4, HHLA1, L1TD1, RPL39L, TUBB2B, CNIH2, VASH2, SNRPA, RP3-406A7.1, EEF1A1P7, C13orf42, DCAF12L1, EEF1A1P12, FOXB1, RP11-538P18.1, PTPRN, AC068137.13, TUBB8, RASAL1, ALPG, SOX15,
CCDC92B, SYT5, POTEKP, PIPOX, GRIK5, ABHD12B, HPDL, GRM4, BCL2L12, KRT8P5, TOP1MT, PADI3, NANOGP1, TAFA5, DNMT3B, RPS15AP25, HMGA1, RP11-204K16.1, RPL34P33, ZIC2, MT1G, CAMKV, FBL, GAPDHP37, SEMG1,
UNC13A, DRD4, ABRACL, MROH3P, USP44, GDAP1L1, PSRC1, LLNLF-173C4.2, POU3F1, CILP2, EEF1A1P27, CDCA5, NUDT1, UBBP4, RP11-356M20.1, CFAP95, CNMD, AEN, LMTK3, CTD-2061E19.1, PRR35, PABPC1L2B, SCGB3A2, GAPDHP51, CDC20P1,
PCSK9, PLAAT5, ARHGEF16, RP11-28P17.3, AC104076.2, RPS6KA1, RP4-803A2.1, SOX2, DRAXIN, RPS4XP21, RPL7AP38, SEMA6A, RHEBL1, SULT4A1, FXYD7, PIF1, ECEL1P1, MFSD6L, AADACL3, EEF1A1P24, FKBP1B, POU5F1P3, AC108039.1, ZDHHC19, RRP9,
SYNGR3, AC016712.2, SNRPB, HRH3, AC009413.2, DENND1C, TEX19, ZNF589, LCK, RNASEH2A, DMRTB1, KCNG3, RP3-486I3.4, RP11-347C18.1, GAPDHP46, SOCS1, TKT, CTB-85P21.1, RP11-313E4.1, PKP3, RCC2, CHEK2, C2CD4C, NPM1P50, CACNG7,
JPH4, MEF2B, AC114755.4, RP1-182O16.1, ACTG1, RPS8P3, AC016577.1, RBM46, HES3, RPL10P1, PYY, EEF1A1P16, TUBB8B, NUTM1, RP11-864N7.2, M1AP, ALPL, ALDOAP1, THOC6, PIM2, RPL8, MAGEA2B, PHF21B, RP11-490K7.1, PNPLA5
